Gene set: 19286929-SuppTable2n
Species: Homo sapiens
Database: Harmonizome dataset GeneSigDB Published Gene Signatures
Study: PMID:19286929
Link: http://genesigdb.org/genesigdb/signaturedetail.jsp?signatureId=19286929-SuppTable2n
Set type: PubMedID
Association: gene-PubMedID associations by PubMedID of publication reporting gene signature
Measurement: association by data aggregation

Genes (242):
P2RY12, STAM, PIK3CD, PTGER4, DOK2, TIAM1, PPP2R5E, SHH, PTPRO, PPP2R1B, RGS1, PAQR5, RASL11A, GUCY1B1, STK36, ACKR5, MS4A1, TMCC1, CMKLR2, UNC5C, RRBP1, LRRK1, PRKG1, FZD2, MAP4K1,
OXA1L, IRAK3, GUCY1A1, PPP1R3C, PILRA, SOCS3, HTR4, AKAP13, ITPKB, IRS1, ADGRG6, SIPA1L1, NCOA3, NLK, PLCZ1, GIT2, RALGPS2, CCR6, ARHGEF18, MAP3K4, SRPK3, PIK3R3, PRKCB, PRKCZ, NCK1,
CCKAR, CD3G, PPFIBP2, IQGAP1, GPR174, CYSLTR1, ADCY9, CCR7, BTK, HS1BP3, MBD4, ARHGAP20, PPM1B, CAPRIN1, CXCR5, CNR2, GPR34, SPRED1, PKIG, PBK, IL13RA1, DSTYK, GNA14, RGS19, GNB4,
SH3D19, GPR85, FZD7, GNG11, GPR155, PER3, DUSP16, CXCR4, PPP1R3A, RFXANK, CASK, KHDRBS2, ADCY6, ADRB1, GNRHR, PTPRM, PLCG2, RHO, S100A4, RAB3IP, MAGI1, GTPBP3, DUSP6, APLNR, SH3BP5,
LSP1, F2RL2, FZD3, PPP1R3B, PTP4A3, DOCK4, CALCRL, SH3RF1, PDK1, GIMAP6, PTPN6, ADGRL3, ANK3, ZFAND6, PTPRD, PTGFR, RASSF5, SH3RF2, RTKN, AKAP9, ARHGAP12, STK31, MAP3K2, GIMAP8, ARR3,
DLC1, RAP2A, RIOK2, ARFRP1, C3AR1, OR5P3, GRK2, P2RY6, PPP1R14C, HACD1, CMKLR1, FGD4, MAP3K1, RGS18, CD247, RIT2, RHOH, PRKD3, TMED8, PPP3CB, PLCB3, ARHGEF15, S100A8, SERPINB6, GEM,
CCR5, IL17RA, PTPRK, SAMHD1, ATR, CD79B, RGS3, STK38, PPP1R14B, RHOQ, GNGT1, PTGIR, CD79A, STK4, ARHGAP9, TAOK1, GNA13, SOCS5, BCAR3, ADGRA2, ARHGAP15, BMP2K, RGS4, RAC2, PTGER3,
STK16, GPSM2, SH2D4A, IMPDH1, KIF1B, TPRA1, QRFPR, MAGI2, GPR18, CAB39L, GIMAP4, S100A9, SIRPB1, TAOK2, RABGAP1L, WNT7A, CD3D, TRHR, AK3, PPM1A, STRN, NPY1R, GPR183, LRBA, WNT2,
ADCY7, KALRN, CDKN2C, PDE6D, ARHGAP18, RABGAP1, NPAS3, RASD2, PPP2R2A, DDAH2, PDE2A, PTGER2, PPFIA2, ARHGAP5, LPAR3, GRK6, INPP5F, KIF13A, NPY5R, PAQR8, PER1, SUCNR1, RPL18, PKIB, MKNK1,
MARCKSL1, TM4SF1, ARHGDIB, FCHSD2, GIMAP1, PIP4K2A, ULK2, ITSN1, CREB3L2, ARHGAP30, MAPKAP1, PPP1R7, GPR65, SH3KBP1, PTPRCAP, KDR, WNT5A
